Organism: Rattus norvegicus
Source: miEAA, GO Annotations indirect mature

microRNAs (4):
- rno-miR-133b-3p
- rno-miR-26b-5p
- rno-miR-30c-5p
- rno-miR-133a-3p

microRNA set: positive regulation of cell activation (GO:0050867)
